Organism: Mus musculus
Source: MSigDB 2026.2.Mm, Mammalian Phenotype Ontology

Members (12):
Abcb11, Abcb4, Abcc2, Abcg5, Atp8b1, Cyp8b1, Nr1h4, P2ry13, Pctp, Scp2, Slc10a1, Stard10

Gene list: MP_ABNORMAL_BILE_SECRETION
any anomaly in the quantity or rate of bile secreted through the bile ducts in a given length of time
Exact source: MP:0004772
